Organism: Homo sapiens
Source: ChEA3 tissue library, heart
Content: genes co-expressed with the factor in samples of this tissue

Co-expressed genes (300):
ALMS1, RANBP17, INTU, SHPRH, TPR, CEP192, N4BP2, ERBB4, CSRNP3, CNTLN, ZNF254, XRCC2, PANK3, KIAA0825, ZNF644, JMJD1C, ATAD2B, KLF12, CENPC, TRIM33, DGKH, WDFY3, PDS5B, TBC1D32, RLF,
RALGAPA1, BARD1, LPP, CRYBG3, BDP1, RAPGEF6, TRIP11, FAM111B, PTBP2, MATR3, MLH3, TAS2R30, MPHOSPH9, RP11-1264N5.1, IQCF3, RP11-415I12.2, ZNF678, TUT4, ZNF451, TIGD1, BLTP1, EPPIN, RP11-10L12.2, PTAR1, ARL5B,
ZBTB10, MYO9A, TASOR, RTTN, HMBOX1, QSER1, CCDC169, ANKRD36, CLDN20, GCSAML, BIRC6, BCLAF1, VPS13B, RAD51B, AC000367.1, SERPINA10, CDK6, LRP6, SETX, ERCC6L2, FAM135A, CEP350, PCM1, TAS2R15P, GPSM2,
GAS2L3, DELEC1, EIF2AK2, CDKAL1, SPICE1, STAG1, DNAH11, LRRTM3, POU5F2, FNDC3A, ATM, PYGO1, ZNF660, SLC60A2, RP11-393I2.2, CNTRL, AC159540.14, C5orf24, TOP2B, FBXO15, SYDE2, RP11-311B14.1, ATF7IP, CCDC88A, ESCO2,
ZNF141, PGBD2, ZNF121, RP11-749H20.3, TMC2, NIPBL, NBAS, RALGAPA1P1, GPR18, RP11-474L11.5, MIB1, IL1RAPL1, ICE2, FCRL5, TBL1XR1, LIFR, FBXL4, SPATA6L, ZFYVE16, CSMD3, SLF1, ZNF594, ARID2, CFAP221, ZNF426,
ZNF780A, XPO1, SPATA7, ZDBF2, ZFX, PPP1R9A, ZFP14, IKZF2, HACE1, CCDC144BP, ARHGAP5, ASPM, SP4, ADGRL3, G3BP1, TBC1D31, LRRC53, ZNF772, MIS18BP1, CEP162, CEP290, DENND4C, NLGN1, LHFPL5, RBL1,
TAS2R50, ANKRD36C, ZNF606, WDR35, CCDC122, ZNF85, TAS2R19, GPRIN3, PCDH9, SMAD5, RP11-22B10.3, GPR137C, NXNL2, SHOC1, SLC9C1, RP11-108A14.2, ZKSCAN3, TRAPPC3L, SUMO4, SOX5, ZNF776, DDHD1, ZBTB41, ZBTB34, LECT2,
DYNC2H1, ZNF90P1, CCDC30, PHIP, SCLT1, ZMYM1, TAS2R18P, ZDHHC15, HSPD1P11, MAGI3, RP11-420K10.1, ZNF480, DDX6, AKAP5, L3MBTL4, RP11-75A9.3, GPR22, ZNF518B, TMTC2, ZNF726, MBD5, NOPCHAP1, CCNT2, ADAM32, KIAA1586,
KLRC1, LCORL, PCDHA4, UBR1, ERVW-1, ZNF704, SENP7, RAPGEF2, EEIG2, MMS22L, GPATCH2, HFM1, LCLAT1, SNX13, MKLN1, CBX5P1, EFCAB6, BMPR1A, PRLR, ANGEL2, TMEM168, TRPM3, REST, PBX1, LIN54,
RFX3, MRPL42, MAP3K2, IFT88, PSD3, RP11-203I2.2, UBN2, ARFGEF1, ZNF654, ZNF138, MMP16, RPL12P24, TMPRSS4, PDSS1P1, CEP43, SPEF2, SETD2, RANBP2, CDK4P1, IFNW1, AL023806.1, AGO3, INTS2, COL6A6, RSBN1,
PUS7L, HECTD2, RP11-351O1.4, TVP23CP1, WDR41, RP11-93L14.1, CHD9, ZNF782, ATF2, HELB, ANKRD50, EDDM3CP, PIK3C3, TRPC6, PKN2, ZNF557, VPS54, DPY19L1P1, POMK, EFHC1, FNDC9, TNRC6B, LTN1, ZNF460, UGT1A1,
CLHC1, SWT1, SMAD2, GEN1, FANCL, WDR76, ZBED6, ZNF107, MAN1A2, NRAS, GTF2F2P1, TIA1, TAS2R31, ZNF431, STK3, KYNU, ZNF445, HECTD1, LNX2, LNPEP, RBM26, KLHL15, IREB2, PATE4, SRD5A1

Transcription factor: ZNF292 (zinc finger protein 292)
